intrinsic apoptotic signaling pathway in response to hypoxia
Gallus gallus, Gene Ontology annotations

The series of molecular signals in which an intracellular signal is conveyed to trigger the apoptotic death of a cell. The pathway is induced in response to hypoxia (lowered oxygen tension). Hypoxia, defined as a decline in O2 levels below normoxic levels of 20.8 - 20.95%, results in metabolic adaptation at both the cellular and organismal level. The pathway ends when the execution phase of apoptosis is triggered.

Identifier: GO:1990144
Parent terms: is a intrinsic apoptotic signaling pathway; part of cellular response to hypoxia
Aspect: biological process
Evidence codes: IEA electronic annotation

Genes annotated directly (2):
- ATF2 (activating transcription factor 2): involved in, IEA
- BNIP3 (BCL2 interacting protein 3): involved in, IEA
